Organism: Mus musculus
Source: Enrichr library MGI Mammalian Phenotype 2017
Set type: genes associated with a phenotype

Genes (34):
Ager, Ccr2, Cd47, Clcn7, Csf1, Ctsk, Esrra, F2r, Gata1, Gsk3b, Ibsp, Jdp2, Lrrk1, Mir188, Nbr1, Ncor2, Nfe2, Nos1, Plcg2, Ptpn2, Ptpre, Pyy, Sfrp4, Socs2, Sost,
Sostdc1, Spon1, Stat1, Thra, Tmem64, Tnfrsf11a, Tyrobp, Vdr, Xylt1

Gene list: MP:0010878 increased trabecular bone volume
